Organism: Bos taurus
Source: Gene Ontology annotations
Aspect: molecular function
Evidence codes: IEA electronic annotation; ISS sequence or structural similarity

Genes annotated directly (1):
- APTX (aprataxin): enables, IEA; ISS

GO term: DNA-3'-diphospho-5'-guanosine diphosphatase activity
Catalysis of the reaction: a 3'-end 2'-deoxyribonucleotide-3'-diphospho-5'-guanosine-DNA + H2O = a 3'-end 2'-deoxyribonucleotide 3'-phosphate-DNA + GMP + 2 H+.
Identifier: GO:0120108
Synonyms: DNA-3'pp5'G guanylate hydrolase
Parent terms: is a pyrophosphatase activity
